Zfp39
Mus musculus, miEAA, miRTarBase mature

microRNAs (5):
mmu-miR-5098, mmu-miR-466i-5p, mmu-miR-466k, mmu-miR-466d-5p, mmu-miR-466l-5p
